Organism: Escherichia coli K-12
Source: Gene Ontology annotations
Aspect: molecular function
Evidence codes: EXP inferred from experiment; IEA electronic annotation

Genes annotated directly (1):
- fadD: enables, EXP PMID:15213221; IEA

GO term: decanoate-CoA ligase activity
Catalysis of the reaction: ATP + decanoate + CoA = AMP + diphosphate + decanoyl-CoA.
Identifier: GO:0102391
Parent terms: is a medium-chain fatty acid-CoA ligase activity
